GO term: tRNA (guanine-N7)-methylation
Species: Danio rerio
Database: Gene Ontology annotations
Description: The process whereby a guanine in a tRNA is methylated at the N7 position of guanine.
Identifier: GO:0106004
Parent terms: is a tRNA methylation; is a RNA (guanine-N7)-methylation
Aspect: biological process
Evidence codes: IEA electronic annotation; ISS sequence or structural similarity

Genes annotated directly (2):
- mettl1 (methyltransferase 1, tRNA methylguanosine): involved in, ISS; IEA
- wdr4 (WD repeat domain 4): involved in, ISS; IEA
